negative regulation of viral genome replication
Homo sapiens, Gene Ontology annotations

Any process that stops, prevents, or reduces the frequency, rate or extent of viral genome replication.

Identifier: GO:0045071
Synonyms: down regulation of viral genome replication; down-regulation of viral genome replication; downregulation of viral genome replication
Parent terms: is a regulation of viral genome replication; is a negative regulation of viral process
Regulates: negatively regulates viral genome replication
Child terms with annotated genes: negative regulation of single stranded viral RNA replication via double stranded DNA intermediate (10)
Aspect: biological process
Evidence codes: IBA biological aspect of ancestor; IDA direct assay; IEA electronic annotation; IMP mutant phenotype; ISS sequence or structural similarity; TAS traceable author statement

Genes annotated directly (44):
- APOBEC3A (apolipoprotein B mRNA editing enzyme catalytic subunit 3A): involved in, IDA PMID:16527742; IEA
- APOBEC3C (apolipoprotein B mRNA editing enzyme catalytic subunit 3C): involved in, IDA PMID:21632763
- APOBEC3F (apolipoprotein B mRNA editing enzyme catalytic subunit 3F): involved in, IDA PMID:17121840
- APOBEC3G (apolipoprotein B mRNA editing enzyme catalytic subunit 3G): involved in, IDA PMID:17121840
- APOBEC3H (apolipoprotein B mRNA editing enzyme catalytic subunit 3H): involved in, IEA
- BANF1 (barrier to autointegration nuclear assembly factor 1): involved in, IDA PMID:18005698
- BST2 (bone marrow stromal cell antigen 2): involved in, IDA PMID:20943977
- BTBD17 (BTB domain containing 17): involved in, ISS
- C9JQL5: involved in, IBA
- CCL5 (C-C motif chemokine ligand 5): involved in, IDA PMID:10490959
- EIF2AK2 (eukaryotic translation initiation factor 2 alpha kinase 2): involved in, IMP PMID:19189853; IMP PMID:19840259; IEA
- FAM111A (FAM111 trypsin like peptidase A): involved in, IMP PMID:23093934
- IFI16 (interferon gamma inducible protein 16): involved in, IDA PMID:22291595
- IFIH1 (interferon induced with helicase C domain 1): involved in, IDA PMID:33727702
- IFIT1 (interferon induced protein with tetratricopeptide repeats 1): involved in, IMP PMID:19008854; IMP PMID:21976647
- IFIT5 (interferon induced protein with tetratricopeptide repeats 5): involved in, IDA PMID:23774268
- IFITM1 (interferon induced transmembrane protein 1): involved in, IDA PMID:21253575; IMP PMID:21976647; IBA
- IFITM2 (interferon induced transmembrane protein 2): involved in, IDA PMID:21253575; IBA
- IFITM3 (interferon induced transmembrane protein 3): involved in, IDA PMID:20943977; IDA PMID:21253575; IBA
- IFNB1 (interferon beta 1): involved in, IDA PMID:19008854
- IFNL3 (interferon lambda 3): involved in, ISS
- ILF3 (interleukin enhancer binding factor 3): involved in, ISS; IEA
- ISG15 (ISG15 ubiquitin like modifier): involved in, IMP PMID:19357168; IDA PMID:33727702
- ISG20 (interferon stimulated exonuclease gene 20): involved in, IMP PMID:21036379; IBA
- MAVS (mitochondrial antiviral signaling protein): involved in, IDA PMID:20451243; IEA
- MX1 (MX dynamin like GTPase 1): involved in, IDA PMID:14687945; IDA PMID:15047845; IDA PMID:16202617
- N4BP1 (NEDD4 binding protein 1): involved in, IDA PMID:31133753
- OAS1 (2'-5'-oligoadenylate synthetase 1): involved in, IDA PMID:18931074; IDA in interaction with taxon 11060 PMID:19923450; IDA (part of defense response to virus) PMID:23196181; IBA
- OAS2 (2'-5'-oligoadenylate synthetase 2): involved in, IBA
- OAS3 (2'-5'-oligoadenylate synthetase 3): involved in, IDA PMID:19056102; IDA in interaction with taxon 11060 PMID:19923450; IDA (part of defense response to virus) PMID:23196181; IBA
- OASL (2'-5'-oligoadenylate synthetase like): involved in, IDA PMID:18931074; IDA PMID:20074559; IBA
- PLSCR1 (phospholipid scramblase 1): involved in, IMP PMID:15308695
- PROX1 (prospero homeobox 1): involved in, IDA PMID:19264593
- RNASEL (ribonuclease L): involved in, IDA in interaction with taxon 11060 PMID:19923450; IDA (part of defense response to virus) PMID:23196181; IBA
- RSAD2 (radical S-adenosyl methionine domain containing 2): involved in, IDA PMID:21957124; IEA
- SHFL (shiftless antiviral inhibitor of ribosomal frameshifting): involved in, IMP PMID:26735137
- SLPI (secretory leukocyte peptidase inhibitor): involved in, IDA PMID:19333378
- SRPK1 (SRSF protein kinase 1): involved in, IDA PMID:12417631
- SRPK2 (SRSF protein kinase 2): involved in, IDA PMID:12417631
- TNF (tumor necrosis factor): involved in, IDA PMID:10490959
- TNIP1 (TNFAIP3 interacting protein 1): involved in, TAS PMID:9923610
- TRIM6 (tripartite motif containing 6): involved in, IMP (occurs in epithelial cell of lung) PMID:24882218; IEA
- ZC3HAV1 (zinc finger CCCH-type containing, antiviral 1): involved in, IDA PMID:21102435; IDA PMID:21876179
- ZNFX1 (zinc finger NFX1-type containing 1): involved in, ISS; IEA

Further genes annotated to more specific terms (5):
- HMGA2 (high mobility group AT-hook 2)
- INPP5K (inositol polyphosphate-5-phosphatase K)
- AICDA (activation induced cytidine deaminase)
- APOBEC3B (apolipoprotein B mRNA editing enzyme catalytic subunit 3B)
- APOBEC3D (apolipoprotein B mRNA editing enzyme catalytic subunit 3D)
